Thick Ventricular Wall (MP:0002953)
Mus musculus, Enrichr library KOMP2 Mouse Phenotypes 2022

Set type: genes associated with a phenotype
Resource: https://www.mousephenotype.org/

Genes (36):
Alpk3, Ap3m2, Arfgef1, Arhgef17, Ascc1, Atp1a1, Cbl, Cntn3, Creld2, Dhx16, Eftud2, Erg, Fbxo36, Fcrl6, Fzd8, Igfbp3, Iqcb1, Lemd3, Leprotl1, Lsm1, Map3k12, Mdh1, Memo1, Myof, Ndufa6,
Oxa1l, Prdm15, Prdm4, Rnf41, Rxfp3, Slc2a12, Tmem138, Tonsl, Trabd2b, Ucp1, Yipf5
